Organism: Candida albicans SC5314
Source: Candida Genome Database phenotype annotations

Genes whose perturbation gives this phenotype (1):
- ICL1 (isocitrate lyase 1): null, homozygous diploid, classical genetics PMID:34202465

Phenotype: utilization of carbon source: absent (citrate(1-))
Parent terms: is a utilization of carbon source: absent
